Organism: Saccharomyces cerevisiae
Source: YeastEnrichr library GO Molecular Function 2018
Set type: genes annotated to a Gene Ontology molecular function

Genes (58):
YLR410W-B YGR109W-B REV7 YNL054W-B YLR157C-B YGR161W-B YBL005W-B YDR261C-D POL3 YPR158C-D YHL009W-B YPL257W-B POL4 POL2 YOR343W-B YHR214C-B YGR027W-B YFL002W-A YDR365W-B YDR210C-D POL32 YJR029W YCL019W YDR098C-B YDR034C-D
YDR261W-B YOL103W-B YDR316W-B POL5 YNL284C-B YBL100W-B YBR012W-B YER138C POL12 YGR161C-D YGR038C-B YDR210W-B YAR009C YOR192C-B YLR227W-B YJR027W YMR045C REV3 YPR158W-B YML039W YIL082W-A YMR050C YER160C YML045W REV1
MIP1 POL31 YPR137C-B POL1 YJL113W DPB2 YOR142W-B RAD30

Gene set: DNA-directed DNA polymerase activity (GO:0003887)
